Organism: Drosophila melanogaster
Source: FlyEnrichr library GO Biological Process GeneRIF Predicted zscore
Set type: genes predicted for the term from their co-expression with genes already linked to it

Genes (18):
Tollo, Wnt5, Acn, tara, pod1, sd, kuz, Psi, kug, Lam, robo1, Src42A, Kdm2, Dg, unc-5, InR, jing, DIP2

Gene list: dendrite morphogenesis (GO:0048813)
